microRNA set: ER to Golgi Anterograde Transport
Species: Homo sapiens
Database: miEAA, miRPathDB Reactome mature

microRNAs (10):
hsa-miR-503-5p hsa-miR-15a-5p hsa-miR-30c-5p hsa-miR-376c-3p hsa-miR-550a-3p hsa-miR-6853-3p hsa-miR-195-5p hsa-miR-15b-5p hsa-miR-200c-5p hsa-miR-548ad-3p
